# Severe chronic obstructive pulmonary disease

Organism: Homo sapiens
Source: DisGeNET, all sources
Class: Disease or Syndrome

Score below 0.1, mostly text-mined (23):
PDE4A, MAFD2, ADCY2, FAS, CHIT1, CHRNA3, EPHX1, GABPA, MSTN, GSTM1, GSTM2, GZMA, IL5RA, IREB2, CD46, MRC1, NFE2L2, SERPINA1, PIGR, SCGB1A1, HHIP, IL33, LAMA1

UMLS: C0730607
